cervical mucinous adenocarcinoma
Homo sapiens, Alliance of Genome Resources disease annotations

A cervical adenocarcinoma that derives from mucin producing epithelial cells.

Identifier: DOID:3701
Parent terms: is a mucinous adenocarcinoma; is a cervical adenocarcinoma
Evidence codes: IAGP association of genotype and phenotype

Associated genes (1):
- STK11 (serine/threonine kinase 11): implicated, IAGP PMID:12533684
